Relations of Homo sapiens CENPS in curated interaction databases, through Pathway Commons

CENPS interacts with APP (BioGRID) [PMID 21832049]; BLM (BioGRID) [PMID 20347428, 20347429, 24699063]; CENPH (BioGRID) [PMID 24699063]; CENPK (BioGRID) [PMID 24699063]; CENPM (BioGRID) [PMID 25775162]; CENPO (IntAct/BioGRID) [PMID 26496610]; CENPT (IntAct/BioGRID) [PMID 22304917, 24522885, 24699063]; CENPU (BioGRID) [PMID 24699063]; CENPW (IntAct) [PMID 22304917]; CENPX (IntAct/BioGRID) [PMID 20347428, 20347429, 22304917, 22510687, 23886707, 24390579 and 3 more]; CFAP68 (BioGRID) [PMID 33961781]; CTNNA3 (IntAct/BioGRID) [PMID 32296183]; ESR1 (BioGRID) [PMID 26487511]; FAAP100 (BioGRID) [PMID 20347428, 20347429, 22343915]; FAAP20 (BioGRID) [PMID 22705371]; FAAP24 (BioGRID) [PMID 20347428, 20347429, 24699063, 33961781]; FANCA (BioGRID) [PMID 20347428, 20347429, 22343915]; FANCB (BioGRID) [PMID 20347429]; FANCC (BioGRID) [PMID 20347428]; FANCD2 (BioGRID) [PMID 31180492]; FANCE (BioGRID) [PMID 20347428]; FANCF (BioGRID) [PMID 20347428, 20347429]; FANCG (BioGRID) [PMID 20347428, 20347429]; FANCL (BioGRID) [PMID 20347429]; FANCM (IntAct/BioGRID) [PMID 20347428, 20347429, 22510687, 23886707, 24390579, 24699063 and 2 more].
CENPS interacts with H4C1 (BioGRID) [PMID 30804502]; H4C11 (BioGRID) [PMID 30804502]; H4C12 (BioGRID) [PMID 30804502]; H4C13 (BioGRID) [PMID 30804502]; H4C14 (BioGRID) [PMID 30804502]; H4C15 (BioGRID) [PMID 30804502]; H4C16 (BioGRID) [PMID 30804502]; H4C2 (BioGRID) [PMID 30804502]; H4C3 (BioGRID) [PMID 30804502]; H4C4 (BioGRID) [PMID 30804502]; H4C5 (BioGRID) [PMID 30804502]; H4C6 (BioGRID) [PMID 30804502]; H4C8 (BioGRID) [PMID 30804502]; H4C9 (BioGRID) [PMID 30804502]; HOMEZ (IntAct/BioGRID) [PMID 25416956, 32296183]; HTT (IntAct) [PMID 32814053]; LHX4 (IntAct/BioGRID) [PMID 32296183]; MRFAP1 (BioGRID) [PMID 33961781]; RGPD5 (BioGRID) [PMID 33961781]; RGPD6 (BioGRID) [PMID 33961781]; RGPD8 (BioGRID) [PMID 33961781]; RMI1 (BioGRID) [PMID 20347428, 20347429]; RMI2 (BioGRID) [PMID 20347429]; RPA1 (BioGRID) [PMID 20347428]; RPA2 (BioGRID) [PMID 20347428].
CENPS interacts with RSF1 (BioGRID) [PMID 24800743]; SPRED1 (IntAct) [PMID 32814053]; TOP3A (BioGRID) [PMID 20347429, 24699063].
CENPS is in a complex with CENPC (IntAct/CORUM) [PMID 14681455, 16622419, 18007590, 18097444, 36085283]; CENPH (IntAct/CORUM) [PMID 14681455, 16622419, 18007590, 18097444, 36085283]; CENPI (IntAct) [PMID 14681455, 18007590, 18097444, 36085283]; CENPK (IntAct/CORUM) [PMID 14681455, 16622419, 18007590, 18097444, 36085283]; CENPL (IntAct/CORUM) [PMID 14681455, 16622419, 18007590, 18097444, 36085283]; CENPM (IntAct/CORUM) [PMID 14681455, 16622419, 18007590, 18097444, 36085283]; CENPN (IntAct/CORUM) [PMID 14681455, 16622419, 18007590, 18097444, 36085283]; CENPO (IntAct/CORUM) [PMID 14681455, 16622419, 18007590, 18097444, 36085283]; CENPP (IntAct/CORUM) [PMID 14681455, 16622419, 18007590, 18097444, 36085283]; CENPQ (IntAct/CORUM) [PMID 14681455, 16622419, 18007590, 18097444, 36085283]; CENPT (IntAct/CORUM) [PMID 14681455, 16622419, 18007590, 18097444, 22304917, 36085283]; CENPU (IntAct/CORUM) [PMID 14681455, 16622419, 18007590, 18097444, 36085283]; CENPW (IntAct/CORUM) [PMID 14681455, 18007590, 18097444, 22304917, 36085283]; CENPX (IntAct/CORUM) [PMID 14681455, 18007590, 18097444, 20347429, 22304917, 24773018 and 1 more]; FAAP24 (IntAct) [PMID 14681455, 20347429, 24773018]; FANCM (IntAct) [PMID 14681455, 20347429, 24773018]; ITGB3BP (IntAct/CORUM) [PMID 14681455, 16622419, 18007590, 18097444, 36085283].